Organism: Homo sapiens
Source: Enrichr library HuBMAP ASCTplusB augmented 2022
Set type: marker genes of a cell type
Resource: https://hubmapconsortium.github.io/ccf-asct-reporter/

Genes (112):
- AACSP1 (acetoacetyl-CoA synthetase pseudogene 1)
- ABCB11 (ATP binding cassette subfamily B member 11)
- AC009014.3
- AC009336.19
- ACOT11 (acyl-CoA thioesterase 11)
- ADAD1P2 (adenosine deaminase domain containing 1 pseudogene 2)
- ADGRA1 (adhesion G protein-coupled receptor A1)
- ADGRG5 (adhesion G protein-coupled receptor G5)
- ALOX15 (arachidonate 15-lipoxygenase)
- AMZ2P2 (AMZ2 pseudogene 2)
- ASCL1 (achaete-scute family bHLH transcription factor 1)
- BRI3BPP1 (BRI3 binding protein pseudogene 1)
- BRINP2 (BMP/retinoic acid inducible neural specific 2)
- CARTPT (CART prepropeptide)
- CASQ2 (calsequestrin 2)
- CBFA2T3 (CBFA2/RUNX1 partner transcriptional co-repressor 3)
- CELA2B (chymotrypsin like elastase 2B)
- CELF4 (CUGBP Elav-like family member 4)
- CENPUP2 (centromere protein U pseudogene 2)
- CFAP47 (cilia and flagella associated protein 47)
- CHAT (choline O-acetyltransferase)
- CHRNA1 (cholinergic receptor nicotinic alpha 1 subunit)
- CHST8 (carbohydrate sulfotransferase 8)
- CLVS2 (clavesin 2)
- COX5BP1 (cytochrome c oxidase subunit 5B pseudogene 1)
- COX6CP10 (cytochrome c oxidase subunit 6C pseudogene 10)
- CRYGD (crystallin gamma D)
- CSNK1G2P1 (casein kinase 1 gamma 2 pseudogene 1)
- CTB-118P15.3
- CUX2 (cut like homeobox 2)
- CYP4F24P (cytochrome P450 family 4 subfamily F member 24, pseudogene)
- DUSP29 (dual specificity phosphatase 29)
- DUXB (double homeobox B)
- ENTPD8 (ectonucleoside triphosphate diphosphohydrolase 8)
- EPHA6 (EPH receptor A6)
- EPHA8 (EPH receptor A8)
- GABRG2 (gamma-aminobutyric acid type A receptor subunit gamma2)
- GAD2 (glutamate decarboxylase 2)
- GRID2 (glutamate ionotropic receptor delta type subunit 2)
- GRM3 (glutamate metabotropic receptor 3)
- GULOP (gulonolactone (L-) oxidase, pseudogene)
- HOXA2 (homeobox A2)
- HOXA3 (homeobox A3)
- HOXA4 (homeobox A4)
- HOXA5 (homeobox A5)
- HOXA9 (homeobox A9)
- HOXB5 (homeobox B5)
- HOXB6 (homeobox B6)
- HOXB8 (homeobox B8)
- HOXB9 (homeobox B9)
- HTR2C (5-hydroxytryptamine receptor 2C)
- HUS1B (HUS1 checkpoint clamp component B)
- IFITM5 (interferon induced transmembrane protein 5)
- IGSF21 (immunoglobin superfamily member 21)
- INSM1 (INSM transcriptional repressor 1)
- IQCF3 (IQ motif containing F3)
- KCNB2 (potassium voltage-gated channel subfamily B member 2)
- LRRC4C (leucine rich repeat containing 4C)
- LRRTM3 (leucine rich repeat transmembrane neuronal 3)
- MAFA (MAF bZIP transcription factor A)
- METTL21C (methyltransferase 21C, AARS1 lysine)
- MTCO2P19 (MT-CO2 pseudogene 19)
- NEU4 (neuraminidase 4)
- NOL4 (nucleolar protein 4)
- NOTUM (notum, palmitoleoyl-protein carboxylesterase)
- NPY (neuropeptide Y)
- NRXN1 (neurexin 1)
- OLFM3 (olfactomedin 3)
- ONECUT1 (one cut homeobox 1)
- OR5B10P (olfactory receptor family 5 subfamily B member 10 pseudogene)
- OR5H2 (olfactory receptor family 5 subfamily H member 2)
- PRTN3 (proteinase 3)
- PTPRT (protein tyrosine phosphatase receptor type T)
- PYGM (glycogen phosphorylase, muscle associated)
- RAP2CP1 (RAP2C pseudogene 1)
- RP11-293A21.2
- RP11-306K13.1
- RP11-307F22.2
- RP11-417N10.5
- RP11-426K3.1
- RP11-47F1.1
- RP11-546B8.3
- RP11-578F21.1
- RP11-65E22.2
- RP11-731D1.3
- RP11-80H5.5
- RP11-927P21.4
- SAPCD2P3 (suppressor APC domain containing 2 pseudogene 3)
- SATL1 (spermidine/spermine N1-acetyl transferase like 1)
- SCG2 (secretogranin II)
- SCGB3A2 (secretoglobin family 3A member 2)
- SCGN (secretagogin, EF-hand calcium binding protein)
- SERTAD4BP (SERTA domain containing 4B, pseudogene)
- SFRP5 (secreted frizzled related protein 5)
- SLC6A18 (solute carrier family 6 member 18)
- SP8 (Sp8 transcription factor)
- SST (somatostatin)
- SUCLG2P4 (SUCLG2 pseudogene 4)
- TACR1 (tachykinin receptor 1)
- TACR3 (tachykinin receptor 3)
- TH (tyrosine hydroxylase)
- TIMM9P2 (TIMM9 pseudogene 2)
- TPSAB1 (tryptase alpha/beta 1)
- TPSG1 (tryptase gamma 1)
- TRAPPC13P1 (trafficking protein particle complex 13 pseudogene 1)
- TRIM10 (tripartite motif containing 10)
- TRPC7 (transient receptor potential cation channel subfamily C member 7)
- TRPM5 (transient receptor potential cation channel subfamily M member 5)
- UNC45B (unc-45 myosin chaperone B)
- VIP (vasoactive intestinal peptide)
- ZIC4 (Zic family zinc finger 4)
- ZNRF2P1 (zinc and ring finger 2 pseudogene 1)

Gene list: Glutamic Acid Decarboxylase 65 cell - Eye
